Organism: Mus musculus
Source: miEAA, miRTarBase mature

microRNAs (1):
mmu-miR-7b-5p

microRNA set: Fut11
